Organism: Mus musculus
Source: Enrichr library Azimuth 2023
Set type: marker genes of a cell type
Resource: https://azimuth.hubmapconsortium.org/

Genes (9):
- Sox5 (SRY (sex determining region Y)-box 5)
- Pvalb (parvalbumin)
- Il1rapl2 (interleukin 1 receptor accessory protein-like 2)
- Gm37267
- Vipr2 (vasoactive intestinal peptide receptor 2)
- Prox1 (prospero homeobox 1)
- Pcsk6 (proprotein convertase subtilisin/kexin type 6)
- Crabp1 (cellular retinoic acid binding protein I)
- Erbb4 (erb-b2 receptor tyrosine kinase 4)

Gene list: Mouse Motor Cortex-cluster-Pvalb+ Vipr2+ GABAergic Neuron 1
